# GO0071300 cellular response to retinoic acid

Organism: Homo sapiens
Source: miEAA, miRWalk GO mature

microRNAs (71):
- hsa-let-7b-5p
- hsa-let-7c-5p
- hsa-miR-1-3p
- hsa-miR-101-3p
- hsa-miR-103a-3p
- hsa-miR-10a-5p
- hsa-miR-1180-3p
- hsa-miR-124-3p
- hsa-miR-125a-5p
- hsa-miR-125b-5p
- hsa-miR-126-3p
- hsa-miR-128-3p
- hsa-miR-1301-3p
- hsa-miR-132-3p
- hsa-miR-133a-3p
- hsa-miR-138-5p
- hsa-miR-140-3p
- hsa-miR-143-3p
- hsa-miR-145-5p
- hsa-miR-148b-3p
- hsa-miR-155-5p
- hsa-miR-15a-5p
- hsa-miR-16-5p
- hsa-miR-181a-5p
- hsa-miR-185-5p
- hsa-miR-186-5p
- hsa-miR-192-5p
- hsa-miR-193b-3p
- hsa-miR-197-3p
- hsa-miR-199a-5p
- hsa-miR-19a-3p
- hsa-miR-21-5p
- hsa-miR-215-5p
- hsa-miR-218-5p
- hsa-miR-221-3p
- hsa-miR-222-3p
- hsa-miR-224-5p
- hsa-miR-23b-3p
- hsa-miR-24-3p
- hsa-miR-26a-5p
- hsa-miR-26b-5p
- hsa-miR-27a-3p
- hsa-miR-296-3p
- hsa-miR-29a-3p
- hsa-miR-29b-3p
- hsa-miR-29c-3p
- hsa-miR-30a-5p
- hsa-miR-31-5p
- hsa-miR-320a-3p
- hsa-miR-324-3p
- hsa-miR-324-5p
- hsa-miR-335-5p
- hsa-miR-33a-5p
- hsa-miR-33b-5p
- hsa-miR-340-5p
- hsa-miR-346
- hsa-miR-375-3p
- hsa-miR-383-5p
- hsa-miR-423-5p
- hsa-miR-484
- hsa-miR-615-3p
- hsa-miR-671-5p
- hsa-miR-7-5p
- hsa-miR-744-5p
- hsa-miR-758-3p
- hsa-miR-9-5p
- hsa-miR-92a-3p
- hsa-miR-93-5p
- hsa-miR-940
- hsa-miR-96-5p
- hsa-miR-98-5p
